Organism: Rattus norvegicus
Source: miEAA, GO Annotations indirect mature

microRNAs (2):
rno-miR-327, rno-miR-7a-5p

microRNA set: extracellularly glutamate-gated chloride channel activity (GO:0008068)
